# Induction of Cell-Cell Fusion

Organism: Homo sapiens
Source: Harmonizome dataset Reactome Pathways 2024
Set type: pathway
Association: protein-pathway associations from curated pathways
Measurement: association by literature curation

Genes (13):
- ANO1 (anoctamin 1)
- ANO5 (anoctamin 5)
- ANO9 (anoctamin 9)
- ANO2 (anoctamin 2)
- TMPRSS2 (transmembrane serine protease 2)
- ANO10 (anoctamin 10)
- ANO4 (anoctamin 4)
- FURIN (furin, paired basic amino acid cleaving enzyme)
- ANO6 (anoctamin 6)
- ACE2 (angiotensin converting enzyme 2)
- ANO8 (anoctamin 8)
- ANO3 (anoctamin 3)
- ANO7 (anoctamin 7)

Link: https://reactome.org/PathwayBrowser/#/R-HSA-9733458
